Organism: Sus scrofa
Source: Gene Ontology annotations
Aspect: molecular function
Evidence codes: IBA biological aspect of ancestor; IEA electronic annotation

Genes annotated directly (1):
- DAXX (death domain associated protein): enables, IBA; IEA

Genes annotated directly: enables, IEA (19):
ARID5A, CALR, EP300, FOXH1, KDM1A, KDM3A, KDM4C, KDM5D, NSD1, PRMT2, RNF14, RNF6, SMARCA4, SNW1, TCF21, TMF1, TRIM68, WIPI1, ZBTB7A

GO term: nuclear androgen receptor binding
Binding to a nuclear androgen receptor.
Identifier: GO:0050681
Synonyms: AR binding
Parent terms: is a nuclear receptor binding
